# ZNF93 (zinc finger protein 93)

Organism: Homo sapiens
Source: ChEA3 tissue library, ovary
Content: genes co-expressed with the factor in samples of this tissue

Co-expressed genes (300):
ZNF253, ZNF626, ZNF730, ZNF681, ZNF254, ZNF98, ZNF649, ZNF322, CXADR, SKIL, ZNF148, KLHL24, HBP1, ZNF680, ZNF701, ZNF737, ZNF107, PIGC, ZNF14, RO60, ADNP, CTC-260E6.7, MYNN, ZNF708, ZNF43,
ZNF808, DCUN1D1, ZNF208, TMEM50B, CREB1, ZNF506, ZNF91, ZNF292, ZIK1, RBBP4, ERBB4, ZNF738, SLC30A6, CEP70, NSUN3, ZNF33A, ZNF493, FNIP1, BNIP3P17, PCNP, RP11-255H23.2, SINHCAF, AHR, THNSL1, SYPL1,
ZNF525, DSG2, PLCG2, ARPC5, ZNF571, AFTPH, TIA1, ZNF140, ZNF682, SLC35A5, H1-3, MRPL42, ZNF260, IFT52, ZNF426, ATL2, NAB1, ZNF800, ZBTB44, ZNF100, BAZ2B, ATF7IP, ARHGEF3, ENPP4, ZNF678,
PBX1, ZNF709, ZNF117, KANSL1L, ZNF257, HIBCH, CARF, COP1, RAB22A, SPAST, TXNDC16, BTG3, H2BC7, UBXN2B, TMEM33, LLNLR-285B5.1, ZMYM6, ADD3, PHIP, STK38L, ALG10B, REST, FZD3, MOB1A, ZNF880,
PTBP2, ZBTB41, H2BC4, FRS2, SKP2, VN1R85P, PRKCI, APPL1, ZNF770, ZNF543, PCMTD2, H1-2, ZBTB10, PATJ, BNIP3P10, THUMPD1, KRIT1, GALNT3, CTD-2245F17.3, DNAH14, NCK1, ZNF627, FAM204A, MAP9, MAGED2,
ZNF518A, NPAT, BMPR2, TBL1XR1, RASSF9, ZNF528, ZNF24, NRSN1, MAGT1, NCKAP1, ARID2, CHODL, N4BP2, THADA, PPP1CB, FNBP1L, LMBRD1, ZNF564, NAALADL2, SRP9, GLRX5, PEX1, ZNF28, TMEM209, VPS50,
SSR1, CTC-559E9.13, ZNF136, ZMYM4, ZNF138, ZNF644, ZNF680P1, EPC1, RINT1, NDUFB1, TIGD7, CRNKL1, CENPL, FASTKD2, SLC33A1, TTC21B, TMEM67, PTH2R, CTC-260E6.9, RP11-313C15.2, MED21, SP3, H1-4, ZNF451, ARHGAP5,
SF3B1, RICTOR, OSGEPL1, ZNF529, ZFP3, C21orf91, PBRM1, ZNF124, STXBP3, PREPL, TAX1BP1, SLX4IP, ITCH, PHC3, MBOAT1, ZNF443, RP11-705C15.2, SFT2D2, LCLAT1, ZFR, ZNF879, PPEF2, CPNE3, PAPOLG, COPB2,
ZNF468, ZNF429, TM9SF2, ZNF420, SUCO, RCN2, LZTFL1, PIAS2, LYPD6, PPP4R3B, ZNF501, MGA, EIF2AK2, ZNF816, HNRNPLL, C5orf22, EPM2AIP1, MRS2, ZYG11B, ZNF765, HMGN1P7, CCNT2, TMEM260, H3-3A, KDM6A,
CAND1, LPAR3, RBBP9, CLIC5, SACK1A, FKBP1AP2, TMEM39A, GTF2I, RNF138, HIVEP1, RPS15A, SAMTOR, CTDSPL2, STON2, MAT2B, XPR1, SCAI, RSBN1, TRAM1L1, RP11-313J2.1, CDC42, SPIN1, GPBP1L1, CREB3L4, GABPA,
ZNF595, TMEM106B, ZNF829, IRF2BP2, ZNF354C, ZNF561, TCP11L2, NEK11, AOPEP, BNIP3P9, PAN3, RFXANK, TSPAN6, C3orf38, DOK5, FGD4, ZNF85, ZNF268, KIAA1143, ELF2, DCAF10, ZNF729, CAPZA2, SERP1, ABHD16A,
ZNF440, STRBP, SOS2, ESRP1, ZNF610, SH3YL1, POGLUT1, NARS2, INO80D, MEAF6, HIGD1AP6, UFL1, MAP3K1, LAMP2, RIF1, DYNC1I2, ZNF92, TMEM230, VCPIP1, KIDINS220, TRIM38, EXOC4, RPS6P12, SLPI, LMBR1
